# CDC73

Organism: Homo sapiens
Source: miEAA, miRTarBase mature

microRNAs (71):
hsa-miR-1226-3p hsa-miR-6720-5p hsa-miR-6771-5p hsa-miR-6808-5p hsa-miR-6875-3p hsa-miR-3122 hsa-miR-766-3p hsa-miR-4747-5p hsa-miR-217-5p hsa-miR-6864-3p hsa-miR-124-5p hsa-miR-634 hsa-miR-4478 hsa-miR-7153-5p hsa-miR-4635 hsa-miR-4284 hsa-miR-3613-3p hsa-miR-186-5p hsa-miR-100-5p hsa-miR-7160-5p hsa-miR-4701-3p hsa-miR-6746-5p hsa-miR-23b-3p hsa-miR-495-3p hsa-miR-4659a-3p
hsa-miR-371a-5p hsa-miR-873-3p hsa-miR-6512-3p hsa-miR-5586-3p hsa-miR-6884-5p hsa-miR-3672 hsa-miR-5692a hsa-miR-661 hsa-miR-940 hsa-miR-4797-5p hsa-miR-4659b-3p hsa-miR-3929 hsa-miR-3913-5p hsa-miR-5688 hsa-miR-146a-5p hsa-miR-6513-5p hsa-miR-887-5p hsa-miR-616-5p hsa-miR-197-3p hsa-miR-24-3p hsa-miR-6849-3p hsa-miR-1262 hsa-miR-450a-1-3p hsa-miR-6742-3p hsa-miR-4649-3p
hsa-miR-6076 hsa-miR-373-5p hsa-miR-155-5p hsa-miR-1827 hsa-miR-371b-5p hsa-miR-146b-5p hsa-miR-759 hsa-miR-6807-3p hsa-miR-542-3p hsa-miR-5196-5p hsa-miR-4733-5p hsa-miR-4722-5p hsa-miR-3133 hsa-miR-6797-3p hsa-miR-6776-5p hsa-miR-6893-5p hsa-miR-4768-3p hsa-miR-6736-5p hsa-miR-485-5p hsa-miR-372-5p hsa-miR-665
